Organism: Homo sapiens
Source: DSigDB
Evidence: ChEMBL activity

Targets (6):
- CBX1 (chromobox 1): Potency 44668.4 nM
- ATAD5 (ATPase family AAA domain containing 5): Potency 2591.8 nM
- NPC1 (NPC intracellular cholesterol transporter 1): Potency 18356.4 nM
- MPHOSPH8 (M-phase phosphoprotein 8): Potency 39810.7 nM
- RAB9A (RAB9A, member RAS oncogene family): Potency 20596.2 nM
- EHMT2 (euchromatic histone lysine methyltransferase 2): Potency 15848.9 nM; Potency 11220.2 nM

Compound: SIB-1757
